Organism: Homo sapiens
Source: Orphanet rare diseases and associated genes

Associated genes (1):
- PNPLA6 (patatin like domain 6, lysophospholipase): disease-causing germline mutation(s) (loss of function), PMID:25480986

Disease: Trichomegaly-retina pigmentary degeneration-dwarfism syndrome
Trichomegaly-retina pigmentary degeneration-dwarfism syndrome, also known as Oliver-McFarlane syndrome, is an extremely rare genetic disorder characterized by hair abnormalities, severe chorioretinal atrophy, hypopituitarism, short stature, and intellectual disability.
Identifier: ORPHA:3363
Parent terms: is a Ectodermal dysplasia syndrome; is a Multiple congenital anomalies/dysmorphic syndrome-intellectual disability; is a Genetic multiple congenital anomalies/dysmorphic syndrome-intellectual disability; is a Rare disorder with progressive predominantly chorioretinal disorder as a major feature
